GO term: protein kinase 5 complex
Species: Canis lupus familiaris
Database: Gene Ontology annotations
Description: A protein complex that has protein serine/threonine kinase activity; in mammals composed of catalytic subunit CDK5 and regulatory subunits CDK5R1 or CDK5R2. Contrary to its gene symbol, CDK5 is not cyclin-dependent.
Identifier: GO:0016533
Parent terms: is a serine/threonine protein kinase complex
Aspect: cellular component
Evidence codes: IEA electronic annotation

Genes annotated directly (2):
- CDK5 (cyclin dependent kinase 5): part of, IEA
- CDK5R1 (cyclin dependent kinase 5 regulatory subunit 1): part of, IEA
